Organism: Homo sapiens
Source: Enrichr library ARCHS4 TFs Coexp
Set type: genes whose expression correlates most with the named gene across public RNA-seq samples
Resource: http://amp.pharm.mssm.edu/archs4

Genes (299):
VXN TPPP GNAO1 APP PCDHGC3 RTKN SHISA7 PEA15 LRIG1 MOG RASSF2 MBP ARHGEF25 RAP2A TTBK1 TMEM278 DSCAML1 MAPK4 SHC3 BCR RTP5 DNAJB2 GPRC5B CADM4 FGF1
NCAN SPARCL1 ETV1 TRIM9 PIP4K2B ATP1A2 EEPD1 ITPK1 TTYH1 MIR9-1HG SEPTIN3 TRIL RAB31 KCNJ9 CADM2 S100B B3GAT1 ADCY8 CERS1 GFAP PRR18 SLC4A4 SFXN5 SHC2 DTNA
ADGRG1 RUNDC3A CD81 NPTXR ARHGEF4 OLFM2 SLC24A3 PHYHIPL TRIM67 PTPRA TMEM100 GPM6B ADORA1 PSD SMIM45 HAPLN2 SLC6A1 EBF4 PLXNB3 GABBR1 MLC1 RASL10A SCARA3 GRIK3 MEGF11
ADGRB1 ACAP3 GRIK4 NXPH3 SEZ6L TTYH2 MTURN PLP1 DBNDD2 C1QTNF5 JPH3 ZNF488 HTRA1 CDK2AP1 ABAT NLGN2 TNR TAFA5 ETNPPL SPARC KLHL25 ADAM22 FAM219A GRID1 TMEM151A
TMEM179 TOM1L2 MAPK8IP1 TMEM94 SLAIN1 DENND5A SCAMP5 ATP9A HIP1R WSCD1 MAPT VIPR2 FAM131B CLU NTRK2 TSC22D4 RNF112 DPP6 LRRC4B FAM222A MMD2 SMOC1 GPR17 GPR162 MT3
TUB MTSS2 KIAA1755 SOX2 EFHD1 ASIC4 ZBTB47 WBP2 LGI3 CLIP2 RND2 ANGPTL2 ADGRB2 THRA SEPTIN8 TRIM47 KAT2A KCNJ10 ASTN1 FAM168A ADGRA1 DAAM2 PTPRS FEZ1 PMP2
GDI1 OLIG2 APC2 ZNF853 PCDHGB5 ZDHHC22 ARNT2 CNP GPR37L1 DGCR2 NKAIN4 ELFN2 JPH4 CHST1 CSDC2 CRTAC1 CDC42EP4 KLF15 QKI EFS BRINP2 NRXN2 KCNQ2 SLC22A17 PACS2
BAALC PTGDS PLXNB1 INSYN1 CARNS1 SLC1A3 CSPG5 NCAM1 B4GALNT4 APLP1 HEY1 COL20A1 NEU4 FMNL2 KCNIP3 PODXL2 TMEM235 FAIM2 NSMF MAP4 CMTM5 NFIX ATN1 SNORC GDF1
C14orf132 CHADL ATOH8 NDRG4 DCLK2 IL17D ASIC1 CASKIN1 KCNN3 SYT11 SCD5 METRN LHFPL3 ADGRL1 HCN2 GALNT13 CNTFR ZHX3 PAQR6 CASTOR3P SLC25A23 PCDHGB7 CDK18 STMN3 FAM181B
RHBDL3 ENHO TMEM59L SMARCD3 ASPNAT LRP4 LHFPL4 PHLDB1 LINGO1 FYN FXYD6 BCAN WASF3 ADCYAP1R1 ZCCHC24 ATP6V0E2 NRBP2 PSD2 CACNG4 RALGDS ADD1 NDRG2 MOBP EPN2 GAREM2
SLIT1 LRRC8A CASKIN2 CLIP3 EVI5L PHLPP1 NLGN3 SDC3 KIF1A RGMA CIRBP AHCYL1 DLGAP1 GALNT15 ABCA2 SHD CTNND2 NTSR2 TNK2 NACC2 DIPK1C APOE GLUD1 ATP1B2 CACNG7
SEPTIN4 ITM2C HIPK2 PLEKHB1 CRYAB C1QL1 PCSK1N PCDHGB2 COLGALT2 PIK3R1 APBA2 AQP4 MAG SLC25A18 LMTK1 DDR1 PDZD4 TMEM132E SCG3 CDH20 LCNL1 PCDHGC4 DLL3 LLGL1

Gene list: SOX8 human tf ARCHS4 coexpression
